# liver (part 3 of 3)

Organism: Homo sapiens
Source: Harmonizome dataset HPA Tissue Gene Expression Profiles
Set type: tissue
Association: gene-tissue associations by differential expression of gene across tissues
Measurement: gene expression by RNA-seq

1: A large very vascular glandular organ of vertebrates that secretes bile and causes important changes in many of the substances contained in the blood (as by converting sugars into glycogen which it stores up until required and by forming urea). 2: Any of various large compound glands associated with the digestive tract of invertebrate animals and probably concerned with the secretion of digestive enzymes. (BRENDA Tissue and Enzyme Source Ontology, BTO_0000759)

Low expression, continued:
URB1, PDCD7, TFCP2, EBF3, POMZP3, JAM3, TRIM50, TC2N, PRCC, DCTN4, ANKRD13C, ST6GALNAC2, SF3A1, C12orf57, RNF215, OGFRL1, C4orf46, UNC13C, ATP6V0D1, ADCY4, FGF11, GNL3L, TUBB3, NOTCH1, SIRT2,
ARL2BP, ZBED8L, RBM19, LIAT1, FAM81A, MYPOP, DRD2, GEMIN2, TTC13, COPS3, DTNB, TTC14, INTS1, RIMS1, CBX5, FZR1, SHPRH, CTF1, RAB11FIP5, GTF3C2, SPRYD3, AIRE, SPEF2, POLR3C, BET1L,
ZNF577, CCT6A, H4C15, SLC22A15, BROX, ZMYM2, ARIH1, QSOX2, EFS, PCDHA6, MKRN2OS, ARRB1, VAMP4, TSPYL4, SCAF8, REXO4, ATP10A, SAP130, GOLPH3L, CACNA1A, DYNLRB1, IBA57, FAM120AOS, GOLGA8Q, MST1R,
MED21, VCF1, RNF135, CMTM5, RPL28, ZMAT4, TUBD1, RPS6, EFHC2, USPL1, CRMP1, ENOPH1, VIM, NAP1L6P, CATSPERZ, LY6G6C, CDH8, EEF1D, SPACDR, RLN1, SOX30, RACK1, FLNA, SPMIP5, UBXN2A,
GPR12, LINC00632, MAPK1, POLM, PURG, DIO2, ZMYND11, RAD51D, MAB21L1, C22orf31, MATR3, PLEKHB2, FBXL13, TAC3, PSMD2, ZDHHC17, PPP1R9B, ZCCHC4, ACTMAP, ARMH3, SLC6A15, VASH2, MSL1, ARID3A, SOD3,
COLEC12, ANKRD7, GRID2, ADRA2A, CUL3, PPM1M, FSIP1, H2BC26, SIDT1, MEIS3, TWNK, AAK1, PPP1R1B, FOXD3, RBM25, CIMIP5, TAF8, DCK, MED29, LYL1, SDCCAG8, KCNJ12, ENPP5, NEK11, MLLT1,
USP36, RGS20, DYNC1LI1, STOX1, GSTCD, SPDYA, DDX17, RAD52, TCEAL6, MRI1, TRAPPC1, INSYN1, SERF1A, CCP110, STAMBPL1, MAP3K7, ZNF630, ING3, KIF3C, PAN3, GTF2IRD2, CCNK, WTAP, NSD3, TMEM222,
SUDS3, TRIP4, GTF2E1, N4BP2L2, CDC14A, STARD3, FAM228B, GID4, PFAS, CLMP, SV2C, TNIP2, RHBDF1, ABHD4, KIAA0319, FAM222B, MAPKAPK5, POTEF, NT5C2, LMTK2, SHKBP1, SLC12A2, MYLK2, CAPRIN1, CABLES2,
RPA2, ZKSCAN7, ZNF772, MPHOSPH8, MAGEE1, GPM6B, EPB41L1, DXO, RBM18, CCSER2, ZNF25, SNRNP70, UBIAD1, SMURF1, IDUA, SH3GL2, FMN1, NPTXR, PSMG3, HECTD2, C19orf33, ZNF532, MBOAT7, KLHL21, CHKB,
DKC1, EIF1AD, CCDC8, CUEDC2, INTS4, ARHGAP1, SWAP70, ARID3B, IL17B, GPC4, GRM4, MBOAT2, DDX39B, SLC15A2, ZMYM3, DCP1A, TMCC3, USP1, DDN, TNKS2, OPRL1, ADCY2, RBM17, TSN, CCDC85C,
MAPKAPK3, ZNF550, CNOT6, SEC31B, MAP3K6, PDE6B, NOB1, CYP2W1, SYDE1, PPP6R3, SRSF5, PLCE1, SUPT5H, NOL9, NUDT1, YLPM1, MRPL28, WHRN, RBBP7, APLP1, KCNC1, SLC71A1, SGCG, FRYL, PTBP2,
L1CAM, RAB4B, SLC35A4, TMED8, PIP4P2, POU2AF3, POLR1F, ANKRA2, ZDHHC1, FAM167A, STIP1, TENT5B, ZSCAN18, BTF3, SPDYE2B, ZBTB14, CLMB, NXPE3, STK36, REM1, AHNAK2, MCF2L, LDLRAD3, YTHDC1, GORASP1,
MEX3B, CHMP7, MED17, GOLGA1, RGPD5, TLL1, SLIT3, HECA, RPL35A, DSCAML1, MAPKAPK2, ZNF534, DRC10, KHDRBS2, LAT, DISP3, OSER1, METTL13, SLC22A17, RGS9, CCDC127, ANKRD61, SYF2, ZKSCAN5, SLC2A1,
PRKAG1, SUPT7L, TMEM129, PDPN, SLC37A3, PARP2, CPO, XPOT, ZC3H11A, PAXIP1, LENG1, MOB1B, ASAP3, KCND1, ZNF662, CDS1, FOXO3, TP53RK, SP6, TMEM185A, OSR2, SOCS5, CSTF2, ANKRD10, NICN1,
TNPO3, RHOQ, ADNP, RAB3A, ITGA10, EIF2S2, FGFR1, CTNNBIP1, ARHGEF18, UBXN11, SPIN4, CADM3, HSPB7, SNRPB, NIPA2, GOLGA6L4, CPAP, ZCCHC18, RPS15, TNFRSF8, LRRC63, ZNF613, C8orf88, FGD1, RBBP4,
PTGER3, RHBDD3, ANKRD65, GRIA2, C2orf15, NWD1, PRR16, TASP1, P2RY11, TCF15, C20orf96, WRNIP1, SLC7A8, TTC3, UBR5, WNT2B, PSMD13, FAM204A, FAM135A, ZNHIT6, SNCB, SCAMP2, CCNI2, FUNDC1, RHNO1,
SAYSD1, SMOC2, ZNF658, NOM1, YTHDF1, AP3B1, ADSL, CNOT11, FAM234A, UTP20, ODAM, LINC03124, ADAMTS14, WIPI2, CEP152, ARL6IP5, BUD13, PARL, HEY1, RIOK1, ADO, BTN2A1, ZSCAN4, RCBTB1, SLC16A5,
CCHCR1, HSPB8, ZBTB22, ZSCAN30, MYOF, AJAP1, MEIS1, RPGRIP1L, PCM1, HEATR1, PREPL, NFATC2IP, SHANK1, MTX3, BTRC, DNAJC10, ITPA, CENPB, GPR108, POC5, ISLR, PGP, ATXN7L3B, EMX2, FBH1,
RGS9BP, ZNF792, RSPH9, MAPK8IP2, CAPS, NUCLEOLIN, SFMBT2, SERF1B, CLEC18A, H3C6, SYCP2, MEAK7, HDAC9, HNRNPR, OSR1, RTL8C, HOXD9, ATP1B3, ZNF280C, RANBP2, CRYBG3, AARSD1, NOP56, NXF1, ZNF544,
TRAPPC9, ATP11A, MXRA7, TP53I11, ZNF594, TG, PAK3, TLK2, TARS3, HR, ADA, MED28, KDM4B, SMG9, ABCC8, PAXBP1, DUOXA1, COG4, COXFA4L2, PDE5A, KIF3A, ZNF286A, PIERCE2, CRYAB, WTIP,
ZNF623, MNMIP1, FAM27E3, DBNL, RBM42, AMBRA1, WSCD1, TELO2, GLB1L2, LRRC46, NKAP, RPL23, DHX15, SLC25A34, FAM24B, IL3RA, SRSF2, TOP6BL, AP2A1, NPTX1, NPY, FUT8, GMEB1, NSF, ADORA1,
IFNGR2, ARL6IP6, TLE5, KHSRP, GRPEL2, CCDC59, LEFTY2, DPYSL3, CPNE2, NAALADL1, CEP162, NFKBIL1, LAMTOR3, SACS, SRI, DCST2, GPCPD1, GARRE1, PLAC9, BBS1, TPBG, PSMB10, CANT1, RAD21, B3GLCT,
STAG1, KLHL9, NPHP1, CSTPP1, PSEN2, CELF3, TSLIG3C, RAB9A, YEATS2, TTC39A, ART3, PNCK, LPAR2, APCDD1, PLPPR4, PLEKHD1, TEF, OTULINL, PPP1R8, CDH18, ERCC8, DNASE1L1, KCNIP3, MYO18B, DNAJC4,
PLEKHG2, CDKL4, EXOSC8, HMGXB4, EIF3F, ZNF345, ADAMTS19, NLGN3, KIF26A, MRNIP, CDC42SE1, CAPNS1, GLI3, AARS2, ADAM9, P2RX2, NKTR, CEP97, RPS3, H3-3B, CHST2, WDR35, FAM231D, UTP14A, DNAJC13,
TOR2A, SMIM43, HGH1, MUL1, OVCA2, DYNC1H1, ZNF736, MSH2, NBEA, PMFBP1, GLYR1, ZNF782, SMARCC1, SLC36A1, ATP7A, ZDHHC2, TMEM151B, ZBTB45, LPL, ICA1, OR51E1, CDH11, RNASE1, POMGNT2, FHL3,
ISM2, PDE1C, NETO2, TFCP2L1, RAB36, OBSCN-AS1, MRPS23, KLHDC8B, SPIN1, KLHL12, RHOA, CTHRC1, ZNF829, TMC5, CDK7, SPINT2, SLC43A2, ARPP19, TSG101, DLG3, ZNF79, CNTNAP4, ZNF354C, FAM86B1, TMEM231,
ZC3HAV1L, CSPG4, HEMK2, NPHP3, NUP43, BIN3, FBLN2, KITLG, RPS19, IVNS1ABP, CAPN15, PIK3R3, EYA3, ARPC2, EVA1C, HOXD8, TTC9C, BMP4, PAQR6, ACP3, TTL, CACUL1, SETMAR, CHN1, OSBPL1A,
TPGS2, GALC, SYPL1, ITGB4, TLCD5, GPN1, AP1G2, RRP12, ZNF627, ZC3H7B, ACVRL1, CDK11A, PPP4R1, MAP1LC3B2, GOLGA8B, RAB34, C1QTNF2, HTRA2, NR2C2AP, CUL5, RBM12, HNRNPA0, PITPNM1, INPP5F, MFSD11,
SPTB, PDCL, NUDT22, CRBN, UNC80, PPP1R12B, KCTD17, RNF141, CCDC121, FGF10, SYS1-DBNDD2, RTL8A, RPS6KL1, NDUFAF3, ITFG2, NFASC, PAFAH1B3, MOB3B, KAT6A, LCA5, TLE2, ARHGAP6, ABLIM1, CWF19L1, DDX11,
SCFD2, MSI2, ZNF75A, ANKFY1, LXN, RPL12, SNX27, MAX, ZNF766, PPP1R12A, PRIMA1, WDR48, BLOC1S3, PABIR2, DACH2, CDK4, ZNFX1, RPL29, RASSF1, CTTN, ASPHD2, ZNF350, CEP135, ADCK5, CBL,
VPS35L, NRSN2, HSPB3, CHIC1, NUP93, CCDC191, STRIP2, AFAP1, RAB11FIP2, FNDC11, FAM161B, SLC7A3, NPAS3, RPUSD2, DOCK9, TXLNB, NAA60, VPS13D, KNOP1, RFPL3S, C18orf54, AP1S2, SDK1, AP4E1, USP16,
EGLN2, EPHB6, HAPLN2, ID3, ELOVL1, PCMTD2, DLK2, NABP2, MAP1S, SNF8, SENP1, ANKRD42, POMC, THOC1, PITX1-AS1, NAIF1, OSTN, GTF2H2, VPS50, TOB2, SPG7, AJM1, AHI1, GIPC1, TBC1D10A,
ZNF208, CBLL1, NUP37, SLC1A4, MYCBP2, ZNF846, KCNMB4, PWWP2A, ZFP37, MAP7D2, OFD1, TRIM63, GAS2L2, MAGED2, DGLUCY, TMEM87B, BTG3, SNX6, CEMP1, AGO4, SMG6, MARVELD1, SAMD13, TIGD4, CEP85L,
POMT2, COPS2, CCZ1, FANCF, ERVMER34-1, FBXO34, SMPD2, LY6H, TTF2, LTBP4, PLEKHB1, EED, FBXW7, B9D2, RNASEK, PCGF2, ANKIB1, TPRA1, PRKAR2B, ZNF107, ANKK1, CIRSR, EIF1AX, TSLIG2, TMEM127,
C1orf198, CCDC181, DCAF12L2, POMGNT1, TMEM44, ZNG1B, SNAPC4, POMT1, ORMDL1, SH3PXD2B, ZNF57, MED26, PES1, SEC13, RABAC1, SNX17, RGS17, CIAO3, UBFD1, PLEKHS1, HOXA10, SEMA3C, FKBP1A, STRADA, CDH3,
PI4KA, CIP2A, C3orf62, KLHL30, ELFN2, ZBTB9, XRCC6, SCN4B, PGAP1, RNF7, UTRN, USP33, ZNF624, THOC7, PIGC, MFAP2, TIMMDC1, IL27RA, BLOC1S4, FBXL3, SLMAP, NOL7, XKR6, ZNF143, SNX32,
CSNK1A1, UBE2Z, PKD2L2, IGF2BP2, ZMYM6, MFSD12, TAFA1, P2RX5-TAX1BP3, OPA3, FER, KIN, GRB2, SLC35H1, ILF2, TRAFD1, PDZD2, SP1, POMK, CFAP298, TSPAN15, PPP2R3C, KCNA6, SPDYE2, GRWD1, NUP42,
NOL6, POPDC1, ZSCAN32, IRX2, ZCCHC8, CCDC160, DDX43, FLOT1, HARS1, TRAF7, KCTD9, TEAD2, STK11, KIAA0586, CORO2B, DUSP19, PDCD6IP, HOXC6, RABL2A, DDHD1, SPTLC2, TMEM167B, RPL32, FAM161A, SAMD15,
PSPN, CSE1L, PPP1R9A, ABT1, ARAP3, DCLK2, RPS29, AP2M1, PAK1, ZNF248, C3orf52, CCDC61, MAN1B1, DLX6, DHX8, PPIH, PITPNA, TBL3, KCNJ5-AS1, PPP3CC, LRP4, GNB1, EEF2KMT, ZNF292, AGBL3,
CGB7, DAZAP1, TMEM234, CPSF6, GPBP1, VPS53, ZNF875, SNAPC3, ZNF608, DDOST, ARHGAP19, LCN10, MTPAP, CSNK1G2, TRIM68, ATP6V0A2, EPHB2, GGNBP2, DDX39A, AP5S1, HSPB2-C11orf52, SMG7, CLK4, IBA57-DT, C3orf49,
WNT9A, TMEM50A, HOOK2, DAGLB, SETDB2, TSEN54, PCDHA4, MRPL21, PIK3R2, FKTN, ZNF12, WDR17, DHX57, GOLGA8H, CDKL1, AMMECR1L, TEP1, GH1, FZD9, OVCH1, RPAIN, MRPL17, GGPS1, DNAAF10, TMC2,
ZCCHC12, EIF4B, RPUSD3, WASHC5, CZIB, SLC25A29, BBS12, KIDINS220, RNASEH2C, SSTR3, ZNF596, SRF, DNAJB14, TRMT61A, ELP4, RRP7A, MYOC, NSFL1C, SGPP2, CCDC89, TRMT13, VPS45, PDE6D, CASP12, MSLN,
TCFL5, CHD9, TTC21B, USP48, UCN2, F3, PSIP1, FXR2, BLZF1, ARHGEF19, FAM120B, BOD1L1, CROCC, ZNF564, DHRS13, ERP27, TVP23A, BTBD10, SDHAF4, RAB3GAP2, NCBP2, GJC2, FAM114A2, ARID2, WDR24,
TCTN2, HOXA6, HDAC10, ACTR8, C9orf163, KCTD8, PHF6, TYRO3, KLHDC1, CEP44, MROH7-TTC4, ZNF75D, BBLN, CAB39L, HOOK3, MTF2, ARL8B, PRTG, MTMR9, TEX9, ABRAXAS2, ASIC3, ZBTB7A, NUDT4, MIF4GD,
FBXL14, PPHLN1, ALKBH3, HCAR1, GRSF1, CREB3L1, PLTP, TTI2, UBLCP1, DUSP11, SAMD9L, PLB1, PCDHB10, CCDC144A, VOPP1, MACF1, UHRF2, RYK, ATP2C1, CAMKK2, PDGFB, ELF2, AKAP13, SLC35F1, PMS2,
FBLN1, HSP90AB1, COG8, RNF8, SLC9C1, ZNF175, COG6, IRAG1, TARDBP, DDX1, SREK1, ABI1, KCNN3, CEP41, CDC42EP5, SPEN, SEMA4B, CCDC178, ZNF558, TMEM69, LCN6, SLC4A11, COMMD8, NOL8, CACHD1,
CCDC80, SSRP1, SEMA3F, ACTL10, FRA10AC1, C8orf34, MSANTD4, PCLO, B3GNT5, UBA52, BLTP1, PRPF38A, HOMEZ, PJA1, COL13A1, C2CD2, USP7, AP3M2, C6orf62, QRSL1, ATP10D, NDUFAF7, TASOR2, GABRE, DCX,
PCSK5, TMEM183A, MAPK1IP1L, PRUNE1, TRAPPC14, BCLAF1, DNAJC14, ADAMTS15, CACNA2D4, FBXL12, ST6GALNAC1, MTNAP1, ATP6V1B1, CHCHD7, NKIRAS2, MITD1, LIPT1, LSAMP, SNRNP35, ZNF836, VWA5B2, NUP205, ATG16L2, PTK2, YWHAB,
DDX50, MAML3, SAAL1, MATN1, ZSCAN5C, ZNF605, FKBP15, JAM2, CYREN, RNFT2, TYW2, PLA2G6, STX18, SRRT, ATP6V1E2, NUP160, RBM45, FYRD1, FZD10, CNOT4, MARS1, LTN1, SERTAD3, ARL6, XPO1,
GPSM2, PPP1R14C, DIPK2B, ZNF91, EFEMP2, SMIM17, NCR3LG1, GTF3C4, AXIN2, TNNI3K, PRIMPOL, SRSF12, NRGN, DHX29, COMMD2, ZNF516, MAP9, PHYHIP, CDK15, CGGBP1, ZDHHC15, ZNF182, USP5, SMAD9, ZNF621,
GEMIN8, SUPT3H, CHST6, EXOSC9, DGKA, ZNF230, NME3, NIM1K, TPBGL, FYTTD1, IL9R, RBBP6, TAF1, FAM174B, LZTS1, DGKE, EFEMP1, ATPAF2, SDK2, HTRA3, QTGAL, NRN1L, PNMA8A, CCDC32, STAG2,
B4GALNT1, KCNH8, PIKFYVE, DEGS1, TSEN34, ARMCX3, IRAK4, COMMD4, KHDRBS1, SSH3, FYCO1, SCD5, PRCD, KLK14, POLD1, XYLT2, ARPC1A, ASTL, BUD31, ZDHHC21, DTWD1, LMBR1L, BAZ2B, MOK, NOMO2,
GATAD1, AGO2, OTUD7A, THUMPD1, RHOJ, TDRD7, SF3B4, DCTN3, SPATA6, DFFB, VPS26A, GALNT11, MMP2, H3C15, USE1, CNTROB, HOXA9, SORT1, USP24, CBX1, PITRM1, ZNF469, CASTOR1, CFAP276, COPS6,
PRXL2B, FLAD1, DNAJC27, PCDHB6, PURB, ZNF562, RBM28, PIF1, ZBTB7C, KCTD15, GPR137, MTMR14, TMEM91, ZSWIM5, PPP2R3A, SPATA12, EIF2B2, MUC1, FBXL16, GAL, CITED1, MAL, CCNO, THOC6, ASB2,
SCAF1, EIF2S3, ETV3, ITM2C, ZNF184, DDX55, NECTIN1, PRPH2, CD248, CORO7, YAE1, COQ8B, PARG, GGT7, ZSWIM4, P2RY14, PEAK1, MOB3C, RNF26, VPS35, GAS8-AS1, SPDEF, NRXN2, LYRM4, C16orf89,
SLC10A6, ZSCAN5A, GNPAT, LRRC49, IFRD1, MRE11, ZFP91, TAFA2, DORIP1, FBN2, TRIM59, PRAF2, DGUOK, TSPAN3, PCSK2, ZNF765, TCAP, RNF133, CCDC62, GLT8D2, SNRPC, NRM, PABPC5, SNX16, NIN,
ST3GAL2, CHMP1B, IGSF11, WARS1, SLC8B1, ZNF485, GTPBP6, ZNF419, NALF1, FLOT2, HNRNPU, TMED4, MRC2, EP300, TBC1D5, UBXN7, LINS1, RUNX1T1, SMARCAD1, NCOA3, P2RY1, GDE1, DUSP4, ZNF660, JOSD1,
NGDN, SPDYE1, SIAH3, YPEL5, RRAS, TMEM106C, CCDC180, PALLD, DCHS1, GRIK3, PIK3CD, SLC26A7, OTUD1, ZNF286B, PDRG1, RCAN3, PHLDA3, ZFYVE1, CAMKMT, PPT2-EGFL8, PAQR4, ZC3H4, RAC1, ZNF507, CDKAL1,
RNF148, PCYT1A, RCC2, RP1L1, ZNF445, CPLANE1, FAM178B, RNF6, DIS3L2, MCU, EPHB3, ZNF124, BFAR, UBE2E3, BPGM, CGAS, DRC1, GMIP, XRCC3, THRAP3, JPH1, POLR1D, AMDHD2, CRB1, TRAF1,
ELOF1, UST, MOAP1, SENP6, SLC52A3, CNOT8, ZNF366, POLR1A, ZNF529, ZNF552, UBE2B, FKBP14, R3HDM2, MAP4, KLHL29, MKNK1, MCAM, AGAP2, C22orf46P, EFCC1, PBX4, DYNC2I1, LMAN1L, RIT1, MINDY2,
RTEL1, GAPVD1, ABCD2, SNX21, ZNF844, KCTD11, UMODL1-AS1, NTRK3, CRYGN, PHF10, LINC02908, LRRC24, B3GNT9, SUPT16H, RHEBL1, SNAP23, NMNAT2, TXLNG, PLXDC2, RCCD1, TFE3, HGSNAT, ARF3, MPHOSPH6, WDR49,
MIR9-1HG, HIGD2A, SDAD1, SLIT2, POC1B, ARHGAP17, GSTM3, TM2D1, ZNF224, NSMCE2, PCBP3, RHOG, DGKH, TNFRSF11A, MED1, TAX1BP1, SNN, GASK1B, LIMS1, ZNF180, ZNF41, DDX46, ZNF727, BCL11A, AHCYL2,
PRUNE2, C3orf18, WDR74, CNTRL, ENAH, PDCD10, METTL26, RETREG2, SMOX, PRKD3, SCLT1, ZNF678, TADA2A, RSRC2, C19orf47, BCL7B, CPNE7, LMTK1, ANGEL2, VPS13B, C19orf53, GPATCH1, INO80B, EFCAB8, ADAM17,
NEU3, RBFOX3, TMEM200A, C8orf44, EDIL3, PITX2, MSTN, LYRM2, CSNK2A2, ZNF207, DZIP3, SAE1, AGPAT4, HEXIM1, MAP6, QPCT, VDAC3, ZNF599, WASHC2C, SH3GL1, BBX, FAM27E2, ALKAL2, PMF1, PRMT6,
MRGPRE, NAPG, DPY19L3, RSBN1, MTPN, EIF4G3, TRAK2, SNHG32, H3-3A, NOSIP, BCS1L, PEAK3, TRIM36, CFAP92, M6PR, SLC18B1, MYO19, ZNF440, ADRA2C, MITF, CEP15, INHA, QTMAN, AHSA1, TDRD3,
PRKAR2A, PHF11, IGFBP5, TERF2, TCP11L1, TFAP2C, IPO4, MRTO4, GOLT1B, SRSF6, ZNF860, FDXACB1, C5orf22, STYXL2, WNT10B, GDAP1, TAGLN3, SNX11, ACTL6A, TUBA1B, MANSC1, SLC35D4, RCHY1, TDG, RAB11A,
VRK1, AGER, EPC2, NR2C1, DESI2, UNC13D, SUSD5, CA12, IQGAP1, TBL1XR1, YWHAZ, THSD1, GOLGA8O, SYNE3, PGM2L1, SLC4A7, KMT5B, NUDCD3, KIRREL1, NFATC1, FKBP8, FBLIM1, TESC, TFIP11, FAM227A,
ZNF414, WFS1, CRYGS, CCDC14, OBI1, GALNT17, FLT3LG, USP6, NDRG1, NSMCE3, OLFM1, SPMAP2L, HNRNPK, TMEM9B, NCKIPSD, C6orf136, CRABP2, MVP, ZSCAN1, TULP3, DMXL1, GPR153, ZNF585B, CCDC34, SLC25A21-AS1,
IPO5, DCP2, PEX5L, RELCH, RAB2B, RAD51B, MGP, C6orf58, TRMT10B, SUFU, FAP, MAD2L1BP, CHGA, MECOM, PTMA, LEMD3, H4C5, STX7, TCF20, AZI2, NNAT, LOXL2, GLIPR2, SCARF2, HEG1,
ABHD11, SF3B1, TRPT1, DYNC1I2, SMC3, HNRNPD, NHS, LIMA1, PCP4, GABARAPL2, PMS1, ARID1A, CCNJL, SATB1, PAX6, COPS7A, TMEM266, CIAPIN1, HACD4, MTMR6, TRIM69, CABYR, VPS36, CLCN3, KCNJ9,
FKBP10, ARFIP2, COL8A2, HSPB2, AIMP1, CALHM1, COL23A1, ELK1, ADPRHL1, C21orf140, ZNF536, BRAT1, REC8, TBC1D19, ST6GALNAC5, HSPA1L, RERG, SASS6, DUS4L, SIRT7, ZNF675, CDCA7, NPTN, NEURL1, ZNF28,
CSNK2B, VWA5A, SH2D4B, AGAP3, RASSF3, SRRD, RMP64, GOLGA8S, PABPC4, CYBC1, CCAR1, CHD8, ARHGAP27, INTU, PRICKLE1, KDM2B, CEP131, FGF13, C5orf34, ZNF266, STING1, FHOD3, NHLH1, ECD, TKT,
TMF1, SAMM50, GPR22, TSPAN11, NSMF, H3C14, LETM2, PDE4C, MTA3, ANKRD13A, FAM120A, NCKAP5L, CLN3, RALB, R3HDM1, OR5K2, EQTN, COPS5, TWSG1, EIF5A2, TMEM61, SYN3, EFR3B, CORO1B, HLA-DRB5,
SEMA4A, BRD2, DUOX1, CEMIP, ZACN, PAX9, ZNF160, KCTD10, SEC24C, FCSK, ZNF641, ANK1, FANCM, ZNF425, RHPN1, DTYMK, POLR2G, YPEL1, CLIP3, EOLA2, CRELD1, FAT2, JPH2, OGDH, SAP18,
ADAMTS10, CDK19, MAPK13, RSAD2, CACNA2D1, EPN3, AKAP17A, TTYH1, UQCC1, GLE1, GLIS2, PDZRN3, PIP5KL1, SLC4A5, BEST4, RNF2, NAP1L3, RASGRP2, ABITRAM, MCM7, COMMD7, RB1, CDCA4, FMNL2, HIGD1B,
EFHB, ATRX, RIPOR1, PREX2, IQSEC1, FZD6, NCS1, SAV1, WNT16, UEVLD, TMEM39A, PCDH11Y, ZBTB38, ZNF610, UBQLN4, APOBEC3C, APLN, SUCLA2, UCK2, PLA2G10, TPH1, DCP1B, LLPH, ADAP1, ZNF556,
ASCL4, BUB3, TMEM39B, ZSWIM3, DNAJC8, APBB3, DOT1L, WBP1L, RICTOR, TAS1R1, MPI, PDZD7, RPLP2, MED4, PDE4D, BTF3L4, CD2BP2, GORASP2, ESYT3, CMIP, PYROXD1, APOBEC2, VIPR2, JMY, XKR4,
LGI2, S100A11, TBC1D12, UPK2, CHRAC1, ARHGEF6, MMP14, RNF150, ZNF84, KCNMB3, SPTAN1, SLF1, PKN3, AQP1, TAF1B, ZNF257, IKBKE, POGK, RIC1, TMEM128, SLC71A3P, H2AZ1, ATP2B4, SYT15, NEK3,
LATS1, PHF20L1, SLCO2A1, DYRK4, ILK, DOP1A, COPS8, DNAH9, TPM4, FLRT2, ATP6V1B2, SULT4A1, ITGB8, LARP7, LEF1, BFSP1, RTCA, WNT9B, EPG5, NUP58, SMARCE1, RAB5B, IHO1, BCORL1, TRAF2,
TIMP4, CCT2, PFN4, NOD1, TERF1, AVL9, CCT7, CCNE1, SPNS2, CYTH1, RNF146, DNAH12, SPAG6, INSYN2A, CENATAC, CFAP36, SINHCAF, RNASEL, MYT1, LRP2BP, RORB, ZC2HC1A, BCOR, BANF1, NTAQ1,
TRAPPC2B, RAB31, KAT14, VCP, TMEM115, TIAL1, DTNA, RPL34, STAMBP, OTUD5, YPEL4, LIMS3, FIGNL1, PSMG2, GDF10, WDCP, GPS1, ZNF136, E2F6, SERHL2, SLC17A7, AKIP1, RPS25, KLK2, FRG1BP,
DNAH8, DOC2A, NADSYN1, CFAP61, LSM2, BICD2, ZNF484, MTA2, C1QTNF4, REXO2, TPR, AAR2, DCST1, EDC3, GTF2IRD2B, SNRNP48, TPPP3, PPP1R36, VPS26B, ACTR5, MSMB, ICMT, MYO9A, GALNT6, GNPDA1,
UTP4, CHL1, TRIM41, SLITRK2, GPR135, WIF1, THOC2, NQO1, TRARG1, ZNF615, NOVA1, EIF3M, FASTKD5, ZKSCAN4, DTX2, TRIB2, PPP2R5E, MYBPC3, MINDY1, NMU, CABP7, MEDAG, MSH5-SAPCD1, CNOT10, ADAM28,
PAPOLA, GPX7, RASA2, MPZL1, PAX8, SSB, ANKMY1, SNUPN, RB1CC1, ZNF37A, NDE1, TBC1D31, N4BP1, GRK7, ATG16L1, NPAT, FUZ, CDCA7L, LRRC38, SLC25A39, TCF12, F2RL3, SLC6A7, ZNF568, PHTF2
